inositol phosphate dephosphorylation (GO:0046855)
Drosophila melanogaster, FlyEnrichr library GO Biological Process 2018

Set type: genes annotated to a Gene Ontology biological process

Genes (13):
5PtaseI, CG17026, CG17027, CG17028, CG17029, CG6805, CG9389, CG9391, CG9784, Ipp, Ocrl, Pten, Synj
